# renin-angiotensin cascade pathway

Organism: Homo sapiens
Source: Rat Genome Database Pathway Ontology annotations
Evidence codes: IDA direct assay; IEA electronic annotation; ISO sequence orthology; TAS traceable author statement

The renin-angiotensin cascade (RAS) generates a number of bioactive peptides with diverse physiological and pathophysiological functions. RAS exerts vasoconstriction, vasodilation or vascular remodeling, cell proliferation or anti-proliferation effects, depending on which angiotensin peptide generates the signaling. Some of these features are also shared by the kallikrein-kinin system (KKS); the two systems can interact and cross-talk.

Genes annotated directly (16):
- IGF2R (insulin like growth factor 2 receptor): TAS PMID:16672920
- MAS1 (MAS1 proto-oncogene, G protein-coupled receptor): IEA from KEGG; ISO PMID:15687842; ISO PMID:16520407
- ANPEP (alanyl aminopeptidase, membrane): TAS PMID:15638741; IEA from KEGG
- AGTR2 (angiotensin II receptor type 2): TAS PMID:15158138; IEA from KEGG
- LNPEP (leucyl and cystinyl aminopeptidase): TAS PMID:15687842; IEA from KEGG
- AGTR1 (angiotensin II receptor type 1): TAS PMID:16141358; IEA from KEGG
- MME (membrane metalloendopeptidase): TAS PMID:15638741; TAS PMID:16520407; IEA from KEGG
- RNPEP (arginyl aminopeptidase): ISO PMID:16537183
- ENPEP (glutamyl aminopeptidase): TAS PMID:15638741; IEA from KEGG
- RENBP (renin binding protein): IDA PMID:11726282; ISO PMID:11726282
- ATP6AP2 (ATPase H+ transporting accessory protein 2): TAS PMID:18376005
- REN (renin): TAS PMID:15638741; TAS PMID:16672920; IEA from KEGG
- ACE (angiotensin I converting enzyme): TAS PMID:15638741; IEA from KEGG
- CMA1 (chymase 1): TAS PMID:15638741; IEA from KEGG
- ACE2 (angiotensin converting enzyme 2): TAS PMID:15638741; TAS PMID:16520407; IEA from KEGG
- AGT (angiotensinogen): TAS PMID:15638741; IEA from KEGG

Genes annotated directly: IEA from KEGG (5):
CTSG, NLN, THOP1, CTSA, CPA3

Further genes annotated to more specific terms (28):
- AGTRAP (angiotensin II receptor associated protein)
- ARAP1 (ArfGAP with RhoGAP domain, ankyrin repeat and PH domain 1)
- ARRB1 (arrestin beta 1)
- ARRB2 (arrestin beta 2)
- CCL2 (C-C motif chemokine ligand 2)
- CNKSR1 (connector enhancer of kinase suppressor of Ras 1)
- DUSP1 (dual specificity phosphatase 1)
- ERBB3 (erb-b2 receptor tyrosine kinase 3)
- GNA11 (G protein subunit alpha 11)
- GNAI2 (G protein subunit alpha i2)
- GNAI3 (G protein subunit alpha i3)
- GNAQ (G protein subunit alpha q)
- GRK2 (G protein-coupled receptor kinase 2)
- GRK3 (G protein-coupled receptor kinase 3)
- GRK5 (G protein-coupled receptor kinase 5)
- GRK6 (G protein-coupled receptor kinase 6)
- JAK2 (Janus kinase 2)
- MTUS1 (microtubule associated scaffold protein 1)
- OLR1 (oxidized low density lipoprotein receptor 1)
- PDPK1 (3-phosphoinositide dependent protein kinase 1)
- PLA2G6 (phospholipase A2 group VI)
- PRKCZ (protein kinase C zeta)
- PTPN6 (protein tyrosine phosphatase non-receptor type 6)
- RGS2 (regulator of G protein signaling 2)
- SLC9A6 (solute carrier family 9 member A6)
- TIMP3 (TIMP metallopeptidase inhibitor 3)
- TYK2 (tyrosine kinase 2)
- ZBTB16 (zinc finger and BTB domain containing 16)

Identifier: PW:0000492
Parent terms: is a peptide and protein hormone metabolic pathway; part of cardiovascular system homeostasis pathway
Child terms with annotated genes: angiotensin signaling pathway (40)
